Organism: Homo sapiens
Source: miEAA, NPInter mature

microRNAs (3):
- hsa-miR-557
- hsa-miR-3135a
- hsa-miR-507

microRNA set: GPD1L
